Organism: Mus musculus
Source: miEAA, GO Annotations indirect mature

microRNAs (1):
mmu-miR-541-5p

microRNA set: cell death in response to hydrogen peroxide (GO:0036474)
